Microcornea
Homo sapiens, DisGeNET, all sources

UMLS: C0266544
Class: Congenital Abnormality

Score 0.3 or more (1):
- WDR37 (WD repeat domain 37)

Score 0.1 to 0.3 (126):
KERA GJA8 CRYAA GJA1 ADAMTS18 CRYBA4 CRYBB1 CRYBB2 CRYGC MAF TFAP2A SLC16A12 ACTB ACTG1 JAG1 ANK1 BMP4 FOXL2 CENPF CHN1 COL1A1 COL4A1 COL5A1 COL5A2 CRYGD
DAG1 ERCC2 ERCC3 ERCC6 FANCB FKTN FGF3 FOXE3 FLI1 FLII GTF2E2 HMGB3 HMX1 HSPG2 KIF11 KRAS LMX1B KMT2A NHS OTX2 PITX2 PITX3 PLOD1 PRKAR1A PYCR1
RAD21 RAP1A RAP1B SC5D TBX15 KDM6A BEST1 WNT3 RNF113A KMT2D SMC1A NAA10 SMC3 CTDP1 LARGE1 RECQL4 ZEB2 MAFB RXYLT1 DEAF1 POMT1 EBP PLK4 RAI1 MAPRE2
B4GAT1 RAB3GAP1 RAB18 IQSEC2 RPGRIP1L RAB3GAP2 NIPBL B9D1 POMT2 TBX22 WDPCP TMEM216 RAB23 BCOR MKS1 FKBP14 CEP55 SETD5 POMGNT1 TENM3 HDAC8 RPGRIP1 SALL4 CC2D2A FKRP
TMEM231 TBL1XR1 CSPP1 TCTN2 CEP290 B9D2 MED25 ZRANB3 POMK TMEM107 COL25A1 POMGNT2 UBE3B TMEM67 GORAB CHST14 TBC1D20 MPLKIP B3GLCT B3GALNT2 TUBB ATOH7 RSPO2 GTF2H5 MIR184
CRPPA

Score below 0.1, mostly text-mined (2):
- PAX6 (paired box 6)
- GJA3 (gap junction protein alpha 3)
